Atf2 (activating transcription factor 2) (part 2 of 2)
Mus musculus, UniBind robust binding sites

Method: ChIP-seq peaks with a well-placed motif match, within 1000 bases of a transcription start site; from most of the collection's experiments

Genes with a site, most supported first, continued:
Gm43766, Dad1, Abhd4, Mrpl52, Psmb5, ENSMUSG00000040840, Acin1, 1700123O20Rik, Pabpn1, ENSMUSG00000100162, Ap1g2, Pck2, Dcaf11, ENSMUSG00000053588, Psme1, Emc9, Rnf31, Psme2, Tm9sf1, Gm49747, Mdp1, 2410022M11Rik, Lats2, Gm49361, Rcbtb1,
Mipep, Mipepos, Trim13, Ints6, Wdfy2, Mir8098, Extl3, Gm48449, Trim35, 1700001G11Rik, Bnip3l, Ppp2r2a, ENSMUSG00000114697, Mir6539, Stc1, ENSMUSG00000114833, Mir6950, R3hcc1, Chmp7, Egr3, Polr3d, Mir320, Rb1, Zc3h13, Tpt1,
Gm4285, Gtf2f2, ENSMUSG00000115092, 1700108F19Rik, Gm30246, Dnajc15, Akap11, Vwa8, Wbp4, Bora, Mzt1, Pibf1, Dis3, Rbm26, Tgds, Gpr180, Uggt2, Gm16835, Mbnl2, Rap2a, Ipo5, Dock9, Selenop, Ghr, Oxct1,
ENSMUSG00000087221, Ttc33, ENSMUSG00000087532, Gm20957, C9, Osmr, Gm38282, Wdr70, Slc1a3, Nadk2, Lmbrd2, Skp2, Gm10389, Gm29742, Tars1, Sub1, Retreg1, Mir7212, Otulin, Dap, Sema5a, Snhg18, Mtdh, Vps13b, Pabpc1,
Zfp706, Gm26766, Ncald, Rrm2b, ENSMUSG00000115249, Gm8705, Azin1, Gm49077, 2310043O21Rik, Gm45924, Baalc, Gm49438, Gm18092, Emc2, Gm10373, Eny2, Nudcd1, Trps1, Mir1907, ENSMUSG00000115563, Taf2, Has2, Derl1, Sack1a, Atad2,
Gm24041, Tmem65, Tyw2, Gm7691, Gm36617, Washc5, Nsmce2, ENSMUSG00000116498, Myc, Pvt1, ENSMUSG00000098998, Cyrib, Asap1, St3gal1, ENSMUSG00000093387, Top1mt, Zc3h3, Eppk1, Plec, ENSMUSG00000115946, Dgat1, Scrt1, Fbxl6, Slc52a2, Adck5,
Tonsl, Ppp1r16a, Slc33a2, C030006K11Rik, Commd5, Rpl8, Mb, Apol6, ENSMUSG00000116413, Myh9, ENSMUSG00000097057, Ift27, Gm49694, Il2rb, Gm49490, Cdc42ep1, Lgals1, Triobp, Ddx17, Josd1, Dnal4, Gm24204, Rps19bp1, Slc25a17, Gm49406,
Ep300, ENSMUSG00000103520, ENSMUSG00000080527, Xrcc6, Desi1, Smdt1, Poldip3, Rnu12, Arfgap3, Pacsin2, ENSMUSG00000115925, Parvg, Siral2, Wnt7b, ENSMUSG00000089680, ENSMUSG00000086424, ENSMUSG00000093394, Hdac10, Ppp6r2, Chkb, ENSMUSG00000079242, Gm44502, Slc2a13, Gxylt1, Yaf2,
Zcrb1, Pphln1, ENSMUSG00000116190, ENSMUSG00000116237, Twf1, Slc38a2, Gm38144, Pced1b, Slc48a1, Snora2b, Ccnt1, ENSMUSG00000091050, Adcy6, Lmbr1l, ENSMUSG00000116223, Gm49449, Troap, Gm34284, Tmbim6, Bcdin3d, Cox14, Larp4, ENSMUSG00000100084, Atf1, Gm5475,
Tfcp2, Pou6f1, Gm49492, 1110013H19Rik, Cela1, Atg101, Smim41, Eif4b, Soat2, Aaas, Gm36246, Sp1, Pcbp2, Tarbp2, ENSMUSG00000052414, Atf7, Hoxc13, Gm37322, Trap1, Vasn, Coro7, Dnaja3, Hmox2, Glyr1, Ubn1,
Nagpa, Alg1, Mettl22, Pmm2, Tmem186, Gm1600, Clec16a, ENSMUSG00000093897, Txndc11, Snx29, Ntan1, ENSMUSG00000099314, ENSMUSG00000116324, Yars2, Ppm1f, Gm9974, Hic2, Gm49573, Crkl, Smpd4, Klhl24, Cyp2ab1, Mir7680, Gm16863, Gm49607,
Tra2b, Dnajb11, Tbccd1, Kng2, Rfc4, ENSMUSG00000116733, ENSMUSG00000088862, Sst, Gm4521, Mir28a, A230028O05Rik, AU015336, Gm26834, Lrrc15, Atp13a3, ENSMUSG00000116617, Apod, Gm49736, Ncbp2, Ncbp2as2, Pak2, Pcyt1a, Tfrc, Tnk2, Osbpl11,
Umps, Gm15829, Mylk, 1600019K03Rik, Parp9, Dtx3l, Fam162a, Mix23, Eaf2, Golgb1, Gm49599, Hcls1, Hgd, Pla1a, Cd80, Tmem39a, Gm9968, Atp6v1a, Boc, Ccdc80, Cblb, Nxpe3, Cep97, Zbtb11, Tmem45a,
Gm15839, Filip1l, Dcbld2, ENSMUSG00000086827, Riox2, ENSMUSG00000102562, D16Ertd472e, Adamts1, Usp16, Cct8, B130034C11Rik, Map3k7cl, ENSMUSG00000055972, Sod1, ENSMUSG00000116582, Mrap, Cfap298, ENSMUSG00000116607, Synj1, Gm7860, Smim11, ENSMUSG00000097139, Setd4, ENSMUSG00000116927, 1600002D24Rik,
Mx2, Tiam2, Tfb1m, 1700102H20Rik, Arid1b, Gm8376, Dynlt1f, Mpc1, Pde10a, Gm16168, Agpat4, Gm34567, Gm38551, ENSMUSG00000116851, 4933401D09Rik, Chd1, Zfp51, Gm49691, Zfp983, ENSMUSG00000117070, Zfp40, Pkmyt1, Prss33, Ccnf, E4f1,
Pgp, Mlst8, Zfp598, Noxo1, Gfer, ENSMUSG00000117577, Chtf18, Rpusd1, Jmjd8, Stub1, Rhot2, Mettl26, Gm16278, Capn15, 1700022N22Rik, Rab11fip3, Fam234a, Gm50274, Gm17218, Gm20468, Cuta, Gm50316, Ppil1, Gm50068, Mtch1,
Gm36199, Pim1, Gm26885, Glo1, ENSMUSG00000118119, Wdr4, Gm50103, U2af1, Gm50222, Sik1, Hsf2bp, Rrp1b, Pdxk-ps, Brd4, Gm26549, Zfp871, ENSMUSG00000091968, Zfp799, Zfp81, Zfp101, Pram1, Ptchd4, Cd2ap, Hsp90ab1, Vegfa,
Polh, Xpo5, Lrrc73, Mea1, Klhdc3, Ppp2r5d, Bicral, Tbcc, Taf8, Ccnd3, Tomm6, Tomm6os, Daam2, ENSMUSG00000117009, Kat2b, Mpnd, Fem1a, Plin3, Ptprs, Safb2, Safb, Micos13, Ndufa11, Vmac, Dus3l,
Clpp, C3, Trip10, Gm46575, Dreh, Ralbp1, Gm49871, ENSMUSG00000073374, Myl12b, Ndc80, Mettl4-ps1, Xdh, Yipf4, Birc6, Fam98a, Prkd3, Qpct, Cyp1b1, Gm49984, Gm37555, Gm49985, Atl2, Map4k3, ENSMUSG00000054957, C230072F16Rik,
Eml4, Mta3, Plekhh2, Dync2li1, Gm49969, Lrpprc, Ttc7, 4833418N02Rik, Calm2, Mettl4, 2700099C18Rik, Zeb1, ENSMUSG00000063087, ENSMUSG00000103138, Epc1, Mir1893, Gm28529, Gm7523, Abhd3, 4930563E18Rik, Rbbp8, Gm50069, Osbpl1a, Gm49970, Impact,
Gm50093, Zfp521, Zfp24, Rprd1a, Sap130, Wdr33, Sft2d3, Ercc3, ENSMUSG00000097413, Epb41l4aos, Gm23639, Gm50265, Apc, Srp19, Reep5, Fam13b, Egr1, Hspa9, Matr3, Cystm1, Pfdn1, Ankhd1, Slc35a4, Apbb3, Ndufa2,
Ik, Pcdh1, Ndfip1, Spry4, ENSMUSG00000118257, ENSMUSG00000083766, Arhgap26, Gm15336, ENSMUSG00000085289, Gm50397, Prelid2, Gpr151, Tmed7, Eif1a, Ap3s1, Atg12, Gm27026, Cep120, Zfp608, Prrc1, Iigp1, Smim3, Synpo, Cd74, Hmgxb3,
ENSMUSG00000093026, Mir378a, Bvht, ENSMUSG00000097324, Sh3tc2, Spink13, Gm50352, Malt1, Chmp1b, Gm50169, ENSMUSG00000117891, Mc5r, Mc2r, Tcf4, 4930503L19Rik, Stard6, Poli, Gm31908, Mex3c, Cxxc1, Acaa2, ENSMUSG00000088689, Gm23119, Rpl17, Gm23301,
Gm26202, Snord58b, BC031181, Gm50313, Dym, Smad7, Gm20544, Ctif, Hdhd2, Ark2n, ENSMUSG00000056682, F830208F22Rik, Setbp1, Naa12, Txnl4a, Atp9b, ENSMUSG00000117842, Ptgr3, Gm50311, Zfp407, Cyb5a, Gm45871, Mir6984, 1810055G02Rik, Gm36608,
Tcirg1, Aldh3b3, Ndufv1, A930001C03Rik, Rbm4b, Actn3, Zdhhc24, Bbs1, Mrpl11, Brms1, Rin1, Yif1a, Cfl1, Fam89b, Ltbp3, Malat1, Gm37376, Frmd8, Mrpl49, Fau, Snx15, Arl2, Ehd1, Gm14963, Men1,
ENSMUSG00000079467, Fkbp2, Stip1, Rtn3, Lgals12, ENSMUSG00000108414, Stx5a, Tex54, Polr2g, Zbtb3, Ubxn1, Uqcc3, Ints5, Eml3, Rom1, Incenp, ENSMUSG00000118100, Gm50324, ENSMUSG00000117700, ENSMUSG00000064032, Fen1, Tmem258, ENSMUSG00000118330, Tmem216, Vps37c,
Slc15a3, ENSMUSG00000118027, Or10v1, Gm22272, Osbp, Or5a3, Zfp91, Lpxn, Gm44505, Psat1, Gm50277, ENSMUSG00000118270, Anxa1, C730002L08Rik, Zfand5, Gda, 1110059E24Rik, Abhd17b, Pabir1, ENSMUSG00000117720, Pum3, Rps15a-ps2, Plpp6, Gm50425, Rcl1,
Ric1, A930007I19Rik, Ranbp6, Cstf2t, ENSMUSG00000117664, Lipn, Ch25h, Gm26902, ENSMUSG00000118260, Gm50116, Pank1, Ankrd1, Ppp1r3c, Tnks2, Btaf1, Cpeb3, Marchf5, Cep55, ENSMUSG00000069554, Fra10ac1, ENSMUSG00000097740, Tm9sf3, Arhgap19, Frat1, Frat2,
Rrp12, Zfyve27, Dnmbp, Gm50334, Scd1, Mrpl43, Twnk, ENSMUSG00000117848, Btrc, Fbxw4, Armh3, 4930505N22Rik, Hps6, Ldb1, Nolc1, Nfkb2, 4833438C02Rik, Fbxl15, Cnnm2, Pdcd11, Atp5mk, Sh3pxd2a, Gm26085, Cfap43, ENSMUSG00000092966,
Itprip, Xpnpep1, 1700054A03Rik, Mxi1, Smndc1, ENSMUSG00000117768, Dusp5, Gm50394, Shoc2, Bbip1, Gpam, ENSMUSG00000118099, Mir6715, Acsl5, Ccdc186, 4930449E18Rik, Mir3086, Gm50440, Pdzd8, Emx2, Emx2os, ENSMUSG00000053117, Eif3a, Grk5, Zfp950,
Csf2ra, Fam171a1, Suv39h2, Fam107b, Phyh, Nudt5, Cdc123, Echdc3, ENSMUSG00000062319, Gm13293, ENSMUSG00000102329, Il2ra, Mindy3, Pter, Trdmt1, Dnajc1, Enkur, Thnsl1, Pdss1, ENSMUSG00000069136, Acbd5, Yme1l1, Mastl, Gm13415, Nelfb,
Ndor1, Tmem203, Anapc2, Ssna1, Dpp7, Entpd2, Paxx, Ubac1, Tmem250, Sec16a, 0610009E02Rik, Agpat2, Snhg7os, Surf2, Surf1, Cacfd1, Gm25541, Gm13421, ENSMUSG00000085766, Ak8, Spaca9, Med27, Rapgef1, Sptan1, Set,
Zdhhc12, Tbc1d13, Lrrc8a, ENSMUSG00000100747, Phyhd1, ENSMUSG00000098794, Nup188, Dolk, Gpr107, D330023K18Rik, Nup214, Swi5, Dnm1, Lcn2, Ptges2, Gm37169, Ttc16, Ptrh1, Lrsam1, Rpl12, Angptl2, Zbtb43, ENSMUSG00000085463, Hspa5, Rabepk,
Fbxw2, B3galt9, Psmd5, Traf1, Stom, Gm43761, Ggta1, Dab2ip, Ttll11, Mrrf, Rbm18, Rc3h2, ENSMUSG00000098367, ENSMUSG00000099117, ENSMUSG00000098320, Epc2, Kif5c, Rnd3, 1700057H21Rik, Stam2, Nr4a2, Pkp4, Ccdc148, Marchf7, Cd302,
Tank, Psmd14, Cobll1, ENSMUSG00000086881, Ttc21b, B3galt1, ENSMUSG00000088365, Phospho2, Cfap210, Dync1i2, Pdk1, Scrn3, Cirsr, Gpr155, ENSMUSG00000087176, Gm14426, Hnrnpa3, Gm24574, Ift70a1, Rbm45, Ube2e3, Nup35, Gm28675, Itgav, ENSMUSG00000081801,
Gm13684, Selenoh, Zdhhc5, Clp1, Ssrp1, P2rx3, Fnbp4, Mtch2, Slc39a13, Ddb2, Arfgap2, Harbi1, Atg13, Cry2, Slc35c1, 4631405J19Rik, Alkbh3, Api5, Gm10801, Gm10800, Traf6, Gm13866, Cd44, Caprin1, Cstf3,
Qser1, Elp4, Immp1l, Fibin, Emc4, Emc7, Arhgap11a, Aqr, 3110099E03Rik, D330050G23Rik, Fam98b, 4930412B13Rik, Thbs1, Bub1b, Ivd, Vps18, Oip5os1, Mga, Haus2, Lrrc57, Ubr1, Trp53bp1, Pdia3, Catsper2, Mfap1b,
Wdr76, Mfap1a, Ctdspl2, Mageb3, Spg11, Bloc1s6, Bloc1s6os, 4930583P06Rik, Myef2, Ctxn2, Eid1, Secisbp2l, Cops2, Galk2, Trpm7, Ap4e1, Ncaph, Snrnp200, 1810024B03Rik, Ciao1, Tmem127, Mrps5, Zfp661, Mtln, Bub1,
Acoxl, Anapc1, Gm14011, Chchd5, Slc20a1, Gm56350, Stk35, Nop56, Ptpra, Mrps26, 4930473A02Rik, Adissp, ENSMUSG00000087405, Adra1d, ENSMUSG00000086831, Prnp, Prn, Gpcpd1, Gm14099, Tmx4, Ankef1, Jag1, ENSMUSG00000085504, ENSMUSG00000085640, Rrbp1,
Rbbp9, Sec23b, Dtd1, Gzf1, Gins1, Nsfl1c, Fkbp1a, ENSMUSG00000087433, Srxn1, Tpx2, Mapre1, Zfp341, ENSMUSG00000097602, 2310005A03Rik, Acss2, Trpc4ap, Mmp24os1, Eif6, Gm16098, Gdf5, Spag4, Phf20, Gm14224, Dlgap4, Rab5if,
5430405H02Rik, Dsn1, Blcap, Gm23463, Tti1, Rprd1b, 1700060C20Rik, Snhg17, Adig, Mafb, Gm14221, Top1, Zhx3, Lpin3, ENSMUSG00000087147, Ift52, Fitm2, ENSMUSG00000053353, Pkig, Ywhab, Acot8, Zswim3, Pcif1, Slc35h1, Zfp663,
Slc2a10, Zmynd8, ENSMUSG00000085274, Ddx27, Slc9a8, Zfp64, Pfdn4, Gm16796, Cass4, Rtf2, LOC118568483, ENSMUSG00000087382, Pmepa1, Pmepa1os, Stx16, Gnas, Gm14418, Mtg2, Adrm1, Ogfr, Gid8, Dido1, Helz2, ENSMUSG00000082786, Pkia,
ENSMUSG00000104092, Rbis, Ca13, Armc1, Cp, Hps3, Hltf, Mir3092, Fndc3b, Pld1, Rpl22l1, ENSMUSG00000103827, Phc3, Skil, Pik3ca, Ttc14, Ccna2, Spry1, Gm42922, Gm42753, Platr4, Jade1, ENSMUSG00000103843, D3Ertd751e, Sclt1,
5031434O11Rik, Gm38200, Mgst2, Gm30074, Cog6, Ufm1, Spart, ENSMUSG00000083538, Rnf13, Gm43730, Tsc22d2, Dhx36, Slc33a1, Gm5847, Mir8120, Lekr1, Ccnl1, Gm37305, ENSMUSG00000103641, Ift80, Smc4, Serpini1, Pdcd10, Golim4, Gm37256,
Gm3513, Etfdh, 4930579G24Rik, Gm42476, Fhdc1, Glt28d2, Gm37240, Sh3d19, Gm37855, Kirrel1, Prcc, Mrpl24, Mettl25b, Isg20l2, Cct3, Tsacc, Smg5, Lmna, Khdc4, Gm43714, Gba1, Thbs3, Krtcap2, Efna1, Adam15,
Dcst2, Zbtb7b, Ube2q1, 4632404H12Rik, Hax1, Gm19710, Tpm3, Rps27, Slc39a1, Dennd4b, Gatad2b, Chtop, S100a13, S100a1, S100a3, Gm42674, S100a8, Sprr1a, S100a10, Selenbp1, Pi4kb, Zfp687, ENSMUSG00000085956, Pip5k1a, Lysmd1,
Scnm1, Gabpb2, Gm16740, Prune1, Mindy1, Setdb1, Arnt, Ctsk, Golph3l, Gm42671, Mcl1, Ciart, Aph1a, Anp32e, Otud7b, Bola1, H2ac21, Gm15444, ENSMUSG00000106431, H3c13, Gm42743, Gm20628, H2bc18, Txnip, Polr3gl,
Gphr, Gja5, ENSMUSG00000105245, Sec22b, Gm15999, Sike1, ENSMUSG00000088016, ENSMUSG00000104973, Lrig2, ENSMUSG00000105659, ENSMUSG00000084653, Slc16a1, Rhoc, Cttnbp2nl, Rap1a, Dennd2d, 2010016I18Rik, Lrif1, ENSMUSG00000089664, Gstm1, Gnai3, Atxn7l2, Psma5, ENSMUSG00000085102, Gm12523,
Gm43099, Sars1, Cfap276, Elapor1, Tmem167b, Clcc1, Prpf38b, Dph5, A930005H10Rik, Vcam1, Cdc14a, Sass6, Trmt13, ENSMUSG00000106455, A530020G20Rik, Gm43157, ENSMUSG00000057359, Mir760, ENSMUSG00000105057, Bcar3, Sec24d, ENSMUSG00000105233, ENSMUSG00000086679, Ap1ar, Gm43653,
Enpep, Pla2g12a, Gm43350, Hadh, Papss1, ENSMUSG00000097031, Ube2d3, 4930539J05Rik, Gm4861, Gm43691, Gbp2, Kyat3, ENSMUSG00000104903, Sh3glb1, Odf2l, Znhit6, Spata1, Gng5, Adgrl2, Gm43573, Rabggtb, ENSMUSG00000065463, Gm43400, Tnni3k, Lrriq3,
Fpgt, Zranb2, ENSMUSG00000105834, Gm43314, 1810013D15Rik, Cth, Srsf11, Lrrc40, Gm43362, Tmem68, Tgs1, Rps20, Gm24016, Sdcbp, Rab2a, ENSMUSG00000085558, Gm11827, Dpy19l4, ENSMUSG00000081884, Gem, Pdp1, 1700123M08Rik, Otud6b, Pip4p2, Gm37355,
Mmp16, Ccnc, Coq3, Faxc, Fbxl4, Ndufaf4, Bach2, Bach2os, Mdn1, ENSMUSG00000081592, Pnrc1, Akirin2, Ndufb6, 4930509K18Rik, Bag1, Chmp5, Ubap2, Dcaf12, Dnajb5, Vcp, Rusc2, Glipr2, Grhpr, Zbtb5, 1700055D18Rik,
Dcaf10, Shb, Coro2a, Alg2, Sec61b, Zfp189, Mrpl50, Rnf20, Fktn, ENSMUSG00000084710, ENSMUSG00000082613, Elp1, Abitram, Ctnnal1, ENSMUSG00000073846, Txn1, Hdhd3, Alad, Orm1, Orm2, Akna, Whrn, Tnfsf8, Tnc, Tlr4,
ENSMUSG00000088367, Dmac1, Lurap1l, Cer1, ENSMUSG00000086413, Plin2, Focad, Gm13273, Klhl9, Gm26566, Gm12607, Gm12610, Tek, ENSMUSG00000085835, Fggy, Pgm1, E130102H24Rik, 0610043K17Rik, Leprot, Slc35d1, Oma1, ENSMUSG00000082768, Acot11, Slc1a7, Orc1,
Prpf38a, Txndc12, Btf3l4, Nrdc, Calr4, Rnf11, Cdkn2c, Efcab14, Gpbp1l1, Urod, Hectd3, Ptch2, Kif2c, Tmem53, Armh1, Rnf220, Atp6v0b, Elovl1, Ppt1, Ppie, Pabpc4, Gm22154, Macf1, ENSMUSG00000087307, Akirin1,
Gnl2, Adprs, 5730409E04Rik, Psmb2, Zmym4, Zscan20, Ptpru, Mecr, ENSMUSG00000077323, Gm28872, Snora73a, Snhg3, Atp5if1, Gm12999, Rpa2, Tmem222, Slc9a1, Mir5122, Gpatch3, Arid1a, Dhdds, Rsrp1, Gale, Luzp1, Pink1,
ENSMUSG00000098364, Pla2g2e, Micos10, Capzb, Ubr4, Necap2, ENSMUSG00000048406, ENSMUSG00000081838, Dhrs3, Nol9, Tas1r1, Acot7, Gm13645, A430005L14Rik, Nadk, Cdk11b, Gm16023, Ssu72, Tmem240, 1500002C15Rik, Atad3a, Atad3aos, Ankrd65, ENSMUSG00000098638, Ccnl2,
Mxra8, Mxra8os, Dvl1, 9430015G10Rik, Plekhn1, Cdk6, Cyp51, ENSMUSG00000104656, ENSMUSG00000105864, Cldn12, Gtpbp10, Cfap69, Steap1, ENSMUSG00000105068, Dmtf1, ENSMUSG00000085352, Cd36, Gm42660, Lrrc17, Napepld, Orc5, 6030443J06Rik, ENSMUSG00000098903, ENSMUSG00000106269, Srpk2,
ENSMUSG00000096832, ENSMUSG00000105987, Snhg26, Nup42, Nos3, Abcb8, Nub1, ENSMUSG00000089475, Gm19088, ENSMUSG00000054116, Kmt2c, Actr3b, Gm43611, Ube3c, Hadha, Hadhb, Cenpa, Eif2b4, Snx17, Gpn1, ENSMUSG00000107142, ENSMUSG00000107015, Mir3473e, Fosl2, Maea,
Fam53a, ENSMUSG00000097271, Nicol1, Poln, Haus3, Mxd4, Tnip2, Htt, Trmt44, D5Ertd579e, Bloc1s4, Gm43701, Stx18, Rab28, Bod1l, Gm43184, Med28, Lcorl, Pi4k2b, ENSMUSG00000106808, Gm10441, Tbc1d19, 5830416I19Rik, C030018K13Rik, Klf3,
Tmem156, Ugdh, Smim14, Gm43552, ENSMUSG00000107195, Gm42569, Gm43717, Slain2, ENSMUSG00000052154, Scfd2, Chic2, Pdgfra, Gm42802, Gm42803, Srd5a3, Clock, Gm7467, Aasdh, ENSMUSG00000106783, Uba6, Rufy3, Slc4a4, Gm9958, Rassf6, Cxcl1,
Mthfd2l, G3bp2, Shroom3, Septin11, Gm43173, Ccng2, Mrpl1, Gm43144, Bmp2k, Gm9484, Hnrnpdl, 5430416N02Rik, ENSMUSG00000098711, ENSMUSG00000098793, Gm42690, Abraxas1, Gm43514, Gpat3, Arhgap24, ENSMUSG00000095133, Nudt9, Gm43545, ENSMUSG00000097877, Pkd2, Thoc2l,
Gm43302, Gbp6, Gbp11, Rps15a-ps5, Zfp326, Gm22557, Glmn, Rpap2, Rpl5, Snord21, Gm22270, Dipk1a, Tmem175, Gak, Zfp1007, ENSMUSG00000072762, Gtpbp6, Fbrsl1, Ddx51, Noc4l, Chek2, Hscb, Gm42778, C130026L21Rik, Tmem119,
Coro1c, Gm42797, Myo1h, Tchp, 2210016L21Rik, Dynll1, ENSMUSG00000086368, Triap1, Gatc, ENSMUSG00000081282, ENSMUSG00000086849, Pxn, Gcn1, Srrm4, Spring1, Rnft2, Drc10, Tpcn1, Ddx54, Rita1, Ptpn11, Rpl6, Gm26205, Gm42917, Naa25,
Mapkapk5, Adam1a, Gm42878, Acad10, Brap, Pptc7, Fam216a, Gpn3, Arpc3, Gm15846, Kdm2b, A930024E05Rik, Orai1, ENSMUSG00000106555, Tmem120b, Gm43413, Rhof, Gm38102, AI480526, Hcar1, Denr, Mphosph9, Mtrfr, Kmt5a, Adgrd1,
Sfswap, ENSMUSG00000104873, Septin14, Mrps17, Chchd2l2, Vkorc1l1, Asl, Kctd7, Rabgef1, Tmem248, Gm6598, Gm43019, Castor2, Gm15627, Mir3965, Gtf2ird1, Gm42882, Tmem270, Mettl27, 9030607J07Rik, Bud23, Dnajc30, ENSMUSG00000106913, Nsun5, Pom121,
Por, Gm16061, Dtx2, Polr2j, Sh2b2, Cux1, Fis1, Plod3, Znhit1, Ap1s1, Pop7, 9130604C24Rik, Epo, Gnb2, ENSMUSG00000090873, Agfg2, Ppp1r35, Zkscan1, Zfp113, Lamtor4, Sun1, ENSMUSG00000106127, Get4, Chlsn, Mafk,
Mad1l1, Tnrc18, Fam220a, Smim10l3, Ccz1, Lmtk2, Trrap, Arpc1a, Arpc1b, Zkscan14, Zfp655, Cdk8, Gm15739, Usp12, ENSMUSG00000104845, Rpl21, Flt3, Slc46a3, Slc7a1, Hmgb1, Brca2, N4bp2l2, ENSMUSG00000106692, Stard13, ENSMUSG00000097321,
Samd9l, Col1a2, Gm43921, 1700019G24Rik, Gm20619, Asns, Coxfa4, Tmem106b, Gpr85, Smim30, 1110019D14Rik, Mdfic, Tes, Gm15473, Gm4876, Cav2, Met, ENSMUSG00000098525, ENSMUSG00000098567, ENSMUSG00000098874, ENSMUSG00000099244, Cped1, Fam3c, Gcc1, Snd1,
Impdh1, Hilpda, Atp6v1f, Tnpo3, Gm13717, Nrf1, Klhdc10, Copg2, ENSMUSG00000085321, 2210408F21Rik, Gm13844, Chchd3, Akr1b8, Bpgm, Agbl3, Tmem140, Mtpn, Trim24, Gm23231, Fmc1, Gm23010, Adck2, Gm44284, Tpk1, Zfp212,
Zfp862-ps, Lrrc61, Rarres2, Gm38804, Malsu1, ENSMUSG00000107727, Tra2a, ENSMUSG00000085412, ENSMUSG00000099068, Gm15050, Hoxa3, Gm28308, Evx1, ENSMUSG00000108081, Scrn1, Mturn, Gm28402, Nod1, Kbtbd2, ENSMUSG00000108080, Nt5c3, Vmn1r4, Vopp1, Abcg2, Tigd2,
Gprin3, Smarcad1, Krcc1, Mir8112, Mrpl35, Immt, Gm44771, Tgoln1, Dnah6, Suclg1, Gm22530, Pole4, Aup1, Htra2, Pcgf1, Rtkn, Mthfd2, Gm43890, Dguok, Stambp, Tex261, Nagk, Paip2b, ENSMUSG00000107926, Exoc6b,
Spr, Nat8f7, Timcc, Pcyox1, ENSMUSG00000101655, Pcbp1, Isy1, Gm44187, Rab7, Ruvbl1, Sec61a1, Gm44430, Mcm2, Chchd6, Vmn1r40, Gm44105, Xpc, Lsm3, ENSMUSG00000108140, Prickle2, Gm15737, Gm44220, Gm25094, Gm7812, Lrig1,
4930511E03Rik, Kbtbd8, ENSMUSG00000085413, Arl6ip5, Lmod3, ENSMUSG00000108185, Foxp1, Gm33201, Shq1, Gm44101, ENSMUSG00000107458, Bhlhe40, 0610040F04Rik, Arl8b, Rad18, Gm43935, Camk1, Cidec, Jagn1, Gm43963, Gm43912, Tatdn2, Hrh1, Atg7, Tamm41,
Pparg, Raf1, ENSMUSG00000107994, Washc2, 9530062K07Rik, Bms1, Adipor2, Wnt5b, Erc1, Rad52, ENSMUSG00000097831, Wnk1, Kdm5a, Gm16557, Apobec1, Gm5112, Pex5, Clstn3, C1ra, C1s2, Phb2, Emg1, Eno2, Ptms, ENSMUSG00000055818,
Mlf2, Gapdh, Mrpl51, Ncapd2, Tnfrsf1a, ENSMUSG00000101191, 9330179D12Rik, ENSMUSG00000088177, 9330102E08Rik, Gm19065, ENSMUSG00000108280, ENSMUSG00000098268, Magohb, Gm44958, Styk1, Gm17088, Lockd, Emp1, Wbp11, BC049715, Strap, Plekha5, Aebp2, Gm44013, Spx,
Ldhb, Gm44306, Etnk1, Etfrf1, Dnai7, Gm43909, Sinhcaf, ENSMUSG00000085355, Leng1, Gm15929, Tsen34, Mboat7, Leng8, D030047H15Rik, Leng9, Ppp1r12c, Ppp6r1, Gm44878, Shisa7, Gm45069, Gm20715, Zfp110, Zscan22, Bicra, Dhx34,
Gm45510, Tmem160, Slc1a5, Dact3, 9330104G04Rik, Mypop, Fbxo46, Vasp, ENSMUSG00000097266, Clptm1, Lncob1, Nectin2, Zfp180, Zfp61, Plaur, Irgq, Gm53033, Rabac1, Dedd2, ENSMUSG00000108523, Pafah1b3, Megf8, 4732471J01Rik, Dmac2, B9d2,
Ccdc97, Hnrnpul1, Numbl, ENSMUSG00000084974, Ltbp4, Sertad3, ENSMUSG00000108592, Map3k10, Fbl, ENSMUSG00000109015, Rps16, ENSMUSG00000077711, Paf1, Med29, Gmfg, Samd4b, Mrps12, Sars2, Hnrnpl, Actn4, Psmd8, Zfp790, Zfp420, Gm26920, Zfp566,
Zfp260, Cox7a1, E130208F15Rik, Nfkbid, Arhgap33, Psenen, U2af1l4, Gm49396, Kmt2b, Mir3569, Gapdhs, Gramd1a, ENSMUSG00000104113, Gm45094, Cebpa, Cep89, Faap24, Uri1, 1600014C10Rik, ENSMUSG00000108332, AI987944, Gm17102, 2610021A01Rik, Zfp976, Ctu1,
ENSMUSG00000108783, Klk1b7-ps, Pold1, Gm18256, Vrk3, Zfp473, Akt1s1, Tbc1d17, Mir707, Ap2a1, Irf3, Bcl2l12, Rras, Nosip, Prrg2, Rcn3, Gm45669, Fcgrt, Rps11, Rpl13a, ENSMUSG00000076036, Hsd17b14, Kcnj14, Emp3, Odad1,
Gm45442, Gtf2h1, Hps5, Gm45737, Spty2d1, Gm32031, ENSMUSG00000108950, Cyfip1, Nipa2, ENSMUSG00000087178, Ube3a, E030018B13Rik, Fan1, Nsmce3, Tars3, 1810008I18Rik, Snrpa1, Mef2a, ENSMUSG00000109532, ENSMUSG00000108778, Gm44686, Chaserr, Mrps11, Mrpl46, Fanci,
Ticrr, Plin1, Gm44706, Rccd1, Unc45a, Zfp592, Gm44899, 2900076A07Rik, Whamm, Btbd1, Gm20744, Mex3b, ENSMUSG00000109383, Gm39043, Tlnrd1, Gm44704, Tmem135, Gm44995, Fzd4, Prss23, Eed, Gm44860, Picalm, 2310010J17Rik, Gm45223,
Gm45222, Gm45220, Ankrd42, Gm37008, Tenm4, Gm15416, Clns1a, Rsf1os2, Pak1, Tsku, Gm45187, Dgat2, Gm18943, Pold3, Ppme1, C2cd3, ENSMUSG00000099137, Fam168a, Atg16l2, Gm45548, Arap1, ENSMUSG00000110195, Anapc15, Numa1, Olfm5,
Gm45667, Hpx, Arfip2, ENSMUSG00000089847, Gm45799, Rrp8, Ilk, Tpp1, Mrpl17, Rpl27a, Dennd2b, Dennd5a, Wee1, Sbf2, Mical2, Parva, Bmal1, Far1, Rras2, Psma1, 1110004F10Rik, ENSMUSG00000087621, ENSMUSG00000108359, Pik3c2a, ENSMUSG00000108461,
Coq7, Tmc7, Thumpd1, Pdzd9, ENSMUSG00000108935, Polr3e, Slc68a2, Cdr2, ENSMUSG00000053358, Gm44901, ENSMUSG00000053081, Usp31, Ubfd1, Ears2, Dctn5, Palb2, Tnrc6a, Lcmt1, Aqp8, Sh2b1, Atxn2l, Nupr1, Sgf29, 2510046G10Rik, Ypel3,
ENSMUSG00000055323, Gm44856, Tmem219, Sephs2, Gm44729, Zfp764, Zfp688, Fbxl19, Orai3, Gm45204, Stx4a, Pycard, Gm45205, Bag3, Sec23ip, Gm44672, Ate1, Plekha1, ENSMUSG00000086108, Bub3, Zranb1, Fgfr2, Ctbp2, Edrf1, Ptpre,
5830432E09Rik, 9430038I01Rik, Ppp2r2d, Mapk1ip1, Pwwp2b, Echs1, Mtg1, ENSMUSG00000109875, Pgghg, Ifitm2, Gm45717, Rnh1, Rplp2, Cd151, Gm10575, Chid1, Dusp8, ENSMUSG00000109958, Ctsd, Syt8, Ins2, Cd81, R74862, Gm37235, Nap1l4,
Gm44930, LTO1, Bc1, Gm16180, Pnpla6, Retn, Fcor, Gm39121, Trappc5, Gm45231, Evi5l, Map2k7, Gm49320, Timm44, Arglu1, Mir7654, Lig4, ENSMUSG00000084783, ENSMUSG00000110245, Tubgcp3, 4931415C17Rik, Lamp1, BB014433, Gm24469, Agpat5,
Ckap2, Polb, Ikbkb, Gins4, ENSMUSG00000109237, Adam9, Tm2d2, Gm45237, Nsd3, Kcnu1, Hgsnat, Gm45411, ENSMUSG00000109603, Brf2, Rnf122, Mak16, Ppp2cb, Saraf, ENSMUSG00000110015, Tnks, ENSMUSG00000054247, Vps37a, Cnot7, Mtus1, ENSMUSG00000085672,
Pcm1, ENSMUSG00000084954, Lrp2bp, Ankrd37, Gm45253, Cenpu, Wwc2, Gm6463, Spcs3, ENSMUSG00000045746, Nek1, Gm16178, Gm24580, Cpe, Msmo1, Trim75, Gm32568, ENSMUSG00000110533, Sugp1, Mau2, Nr2c2ap, Tmem161a, Cope, Ddx49, Rex1bd,
Lsm4, Jund, Rab3a, Ccdc124, Use1, Ocel1, Rab8a, Gm16091, Calr3, 1700030K09Rik, Slc35e1, ENSMUSG00000097000, Tom1, Gm45822, Gm45714, Ednra, 1700092C02Rik, Slc10a7, Rbmxl1, Smad1, Gm8077, Otud4, Gm9725, Usp38, Inpp4b,
Elmod2, Prkaca, Samd1, Podnl1, Brme1, Cc2d1a, Gm26887, Ier2, Calr, Farsa, Gcdh, ENSMUSG00000118643, Tnpo2, Dhps, ENSMUSG00000110386, Lonp2, Gm45640, Gm45290, Gm28516, Bbs2, Nup93, Gm45804, Gm15889, Herpud1, Psme3ip1,
Rspry1, Arl2bp, Ccl22, Polr2c, Slc38a7, Got2, Cmtm3, Nae1, Ca7, Ciao2b, E2f4, Zdhhc1, Atp6v0d1, ENSMUSG00000104168, Enkd1, 4933405L10Rik, Tsnaxip1, Ranbp10, Pskh1, Slc12a4, Dpep2, ENSMUSG00000054069, Cog8, Nip7, ENSMUSG00000102271,
ENSMUSG00000110613, Cmtr2, Ddx19a, Ddx19b, Aars1, Glg1, Rfwd3, Gm45712, Bcar1, Cfdp1, Kars1, Terf2ip, Maf, 1700030J22Rik, Gcsh, Gan, Cmip, Hsbp1, Osgin1, Taf1c, Gm45747, 6430548M08Rik, Gm26971, Gm26537, Mthfsd,
Zcchc14, Gm27030, Gm20406, Zc3h18, Rnf166, Ctu2, Piezo1, Acsf3, Gm39271, 2810013P06Rik, Cdk10, Afg3l1, 4732419C18Rik, Gm45866, Taf5l, Pgbd5, Sipa1l2, Irf2bp2, ENSMUSG00000110498, Tomm20, Gm10722, Gm11168, Gm10719, Mir101c, Cwf19l2,
Casp12, Mir5618, Birc3, Cwc15, Kdm4d, ENSMUSG00000111540, Bkgd, Zfp266, Zfp846, S1pr2, Mrpl4, Fdx2, Gm49373, Cdkn2d, Mir199a-1, Ldlr, ENSMUSG00000097155, Angptl8, Gm47670, Vps26b, Ncapd3, Prdm10, 4930517E14Rik, Gm31408, Gm37192,
Srpra, Foxred1, Pate1, Stt3a, Gm26787, Tmem218, Mir100hg, ENSMUSG00000111462, D630033O11Rik, Nectin1, Hinfp, Dpagt1, Hmbs, ENSMUSG00000060380, Gm47204, Gm47205, Kmt2a, Atp5mg, Mpzl2, Mpzl3, Gm48840, Sik3, Bud13, Rexo2, Gm5617,
Rbm7, Nnmt, Zbtb16, Zw10, ENSMUSG00000105991, Pts, Gm47077, Pih1d2, Nkapd1, Dlat, Cryab, Hspb2, Alg9, Layn, Gm6980, Dnaja4, Isl2, Gm17226, Hmg20a, Peak1, Gm47175, Lingo1, Snx33, Man2c1, Man2c1os,
Ppcdc, Cox5a, Clk3, Tbc1d21, 1700072B07Rik, Adpgk, Arih1, Myo9a, Senp8, Gm49334, Uaca, Gm34424, Fem1b, Calml4, Smad6, Lctl, Rab11a, ENSMUSG00000095892, Zfp609, Pclaf, Csnk1g1, Trip4, Ciao2a, Rab8b, Ice2,
Mir3109, Gtf2a2, Rnf111, Mindy2, Gm10642, Mns1, Atosa, Bcl2l10, Leo1, Fbxo9, Eef1a1, Slc17a5, Col12a1, Myo6, Irak1bp1, Phip, Gm39388, Tpbg, Cyb5r4, Snhg5, Morf4l1, ENSMUSG00000111666, Xrn1, ENSMUSG00000097777, Gk5,
Armc8, Dbr1, Cldn18, Stag1, Gm5627, Srprb, Topbp1, Pik3r4, Acy1, Tmem115, Nprl2, Cyb561d2, Rbm5, Mon1a, Uba7, Ip6k1, 4930535L15Rik, Gmppb, Usp19, Impdh2, Arih2, Gm24259, Pfkfb4, Gm38004, Trex1,
ENSMUSG00000025646, Ptpn23, Ngp, Kif9, Klhl18, Nradd, Myl3, Mlh1, Epm2aip1, Clasp2, Ubp1, Osbpl10, Gm31410, Plcd1, Acaa1a, Slc25a38, Rpsa, Gm26448, Snora62, Gm24044, Sec22c, Higd1a, ENSMUSG00000111079, Gask1a, ENSMUSG00000097322,
Zfp660, Exosc7, Zdhhc3, Lztfl1, Gm2774, Ezhip, Gpkow, Wdr45, Gm45208, Praf2, Tfe3, Otud5, Wdr13, Tbc1d25, Dynlt3, 1810030O07Rik, Kdm6a, Uba1, Cdk16, Araf, Timp1, Syn1, Slc25a5, Cul4b, Thoc2,
Rtl8a, Mmgt1, Rbmx, Eola1, Hcfc1, Emd, Rpl10, Tafazzin, Dnase1l1, Ikbkg, Fam3a, Eif2s3x, Klhl15, Las1l, Yipf6, Pja1, Igbp1, Snx12, Nono, Ercc6l, Hdac8, Magt1, Cox7b, Hmgn5, Sh3bgrl,
Hdx, Diaph2, Cstf2, Cenpi, Armcx4, B230119M05Rik, Zmat1, Morf4l2, Slc25a53, Mid2, Nxt2, Acsl4, Gm15031, Gnl3l, Tsr2, Fam120c, A230072E10Rik, Tspyl2, Acot9, Eif1ax, Pdha1, Zrsr2, Piga, Gemin8, Tlr7,
Mid1, G530011O06Rik
